microRNA set: positive regulation of muscle cell differentiation (GO:0051149)
Species: Homo sapiens
Database: miEAA, GO Annotations indirect mature

microRNAs (194):
hsa-miR-155-5p, hsa-miR-548av-5p, hsa-miR-423-5p, hsa-miR-106a-5p, hsa-miR-153-5p, hsa-miR-153-3p, hsa-miR-4775, hsa-miR-764, hsa-miR-190a-3p, hsa-miR-4447, hsa-miR-335-5p, hsa-miR-6836-3p, hsa-miR-668-3p, hsa-miR-642a-5p, hsa-miR-7107-5p, hsa-miR-4481, hsa-miR-3973, hsa-miR-6757-3p, hsa-miR-5089-3p, hsa-miR-4745-5p, hsa-miR-548e-5p, hsa-miR-19a-3p, hsa-miR-2682-3p, hsa-miR-6820-3p, hsa-miR-744-3p,
hsa-miR-519d-3p, hsa-miR-4676-3p, hsa-miR-539-5p, hsa-miR-4433b-3p, hsa-miR-548k, hsa-miR-4516, hsa-miR-10b-5p, hsa-miR-4774-3p, hsa-miR-10a-5p, hsa-miR-3137, hsa-miR-6842-5p, hsa-miR-216a-5p, hsa-miR-3064-3p, hsa-miR-922, hsa-miR-372-5p, hsa-miR-7110-5p, hsa-miR-3196, hsa-miR-579-3p, hsa-miR-181a-2-3p, hsa-miR-5696, hsa-miR-24-3p, hsa-miR-3152-5p, hsa-let-7e-5p, hsa-miR-6501-5p, hsa-miR-1250-3p,
hsa-miR-8055, hsa-miR-5703, hsa-miR-548an, hsa-miR-4511, hsa-miR-5011-5p, hsa-miR-4434, hsa-miR-1296-3p, hsa-miR-205-5p, hsa-miR-6781-3p, hsa-miR-4685-3p, hsa-miR-6758-5p, hsa-miR-4762-5p, hsa-miR-629-3p, hsa-miR-7113-3p, hsa-miR-20a-5p, hsa-miR-214-3p, hsa-miR-4524b-3p, hsa-miR-2467-3p, hsa-miR-527, hsa-miR-760, hsa-miR-520d-5p, hsa-miR-128-3p, hsa-miR-15a-5p, hsa-miR-3190-5p, hsa-miR-4454,
hsa-miR-142-3p, hsa-miR-892c-3p, hsa-miR-371b-5p, hsa-miR-2276-5p, hsa-miR-4715-3p, hsa-miR-6760-5p, hsa-miR-3151-5p, hsa-miR-524-5p, hsa-miR-4255, hsa-miR-6760-3p, hsa-miR-6847-5p, hsa-miR-585-5p, hsa-miR-106b-5p, hsa-miR-616-5p, hsa-miR-29c-3p, hsa-miR-196b-5p, hsa-miR-3133, hsa-miR-4279, hsa-miR-6752-5p, hsa-miR-186-5p, hsa-miR-373-5p, hsa-miR-6835-5p, hsa-miR-129-5p, hsa-miR-122-5p, hsa-miR-452-5p,
hsa-miR-218-5p, hsa-miR-4529-5p, hsa-miR-125a-5p, hsa-miR-335-3p, hsa-miR-590-3p, hsa-miR-4520-3p, hsa-miR-27a-3p, hsa-miR-186-3p, hsa-miR-371a-5p, hsa-miR-20b-5p, hsa-miR-92a-2-5p, hsa-miR-29a-3p, hsa-miR-1208, hsa-miR-6751-5p, hsa-miR-124-3p, hsa-miR-324-5p, hsa-miR-497-5p, hsa-miR-34b-3p, hsa-miR-4766-5p, hsa-miR-93-5p, hsa-miR-17-5p, hsa-miR-197-3p, hsa-miR-199a-3p, hsa-miR-6768-3p, hsa-miR-484,
hsa-miR-367-5p, hsa-miR-4719, hsa-miR-4472, hsa-miR-15b-5p, hsa-miR-6831-3p, hsa-miR-513b-5p, hsa-miR-8054, hsa-miR-6838-5p, hsa-miR-4433a-3p, hsa-miR-6759-3p, hsa-miR-3672, hsa-miR-193b-3p, hsa-miR-4294, hsa-miR-4524a-3p, hsa-miR-192-5p, hsa-miR-448, hsa-miR-6770-5p, hsa-miR-92a-3p, hsa-miR-4680-5p, hsa-let-7a-5p, hsa-miR-4768-3p, hsa-miR-548aw, hsa-miR-215-5p, hsa-miR-3187-3p, hsa-miR-98-5p,
hsa-miR-643, hsa-miR-7159-3p, hsa-miR-4287, hsa-miR-125b-5p, hsa-miR-141-3p, hsa-miR-580-3p, hsa-miR-518a-5p, hsa-miR-4735-5p, hsa-miR-4469, hsa-miR-195-5p, hsa-miR-29b-3p, hsa-miR-892b, hsa-miR-4712-3p, hsa-miR-125a-3p, hsa-miR-4452, hsa-miR-4252, hsa-miR-3201, hsa-miR-4423-5p, hsa-miR-664b-3p, hsa-miR-6773-3p, hsa-miR-500a-3p, hsa-miR-495-5p, hsa-miR-3164, hsa-miR-6856-5p, hsa-miR-215-3p,
hsa-miR-1267, hsa-miR-6884-3p, hsa-miR-4482-3p, hsa-miR-4791, hsa-miR-1234-3p, hsa-miR-193a-3p, hsa-miR-183-3p, hsa-miR-200a-3p, hsa-miR-6803-5p, hsa-miR-6864-3p, hsa-miR-486-3p, hsa-miR-16-5p, hsa-miR-4484, hsa-miR-6892-3p, hsa-miR-140-5p, hsa-miR-19b-3p, hsa-miR-6867-3p, hsa-miR-424-5p, hsa-miR-1183
